Organism: Saccharomyces cerevisiae S288C
Source: Gene Ontology annotations
Aspect: biological process
Evidence codes: IDA direct assay; IGI genetic interaction

Genes annotated directly (3):
- MSN2 (stress-responsive transcriptional activator MSN2): involved in, IGI with MSN4 PMID:17150183
- MSN4 (stress-responsive transcriptional activator MSN4): involved in, IGI with MSN2 PMID:17150183
- TIR2 (putative GPI-anchored mannoprotein): involved in, IDA PMID:7746155

GO term: cellular response to freezing
Any process that results in a change in state or activity of a cell (in terms of movement, secretion, enzyme production, gene expression, etc.) as a result of a freezing stimulus, temperatures below 0 degrees Celsius.
Identifier: GO:0071497
Parent terms: is a response to freezing; is a cellular response to cold
